# Dual specificity protein phosphatases (DSP)

Organism: Drosophila melanogaster
Source: FlyBase gene groups

Members (17):
- Cdc14 (Cell division cycle 14)
- CG10089 (uncharacterized protein)
- CG13197 (uncharacterized protein)
- CG15528 (uncharacterized protein)
- CG3632 (uncharacterized protein)
- CG7378 (uncharacterized protein)
- EDTP (Egg-derived tyrosine phosphatase)
- Mkp (MAP kinase-specific phosphatase)
- MKP-4 (MAPK Phosphatase 4)
- Mkp3 (Mitogen-activated protein kinase phosphatase 3)
- mtm (myotubularin)
- Mtmr6 (Myotubularin related protein 6)
- PRL-1 (PRL-1 phosphatase)
- Pten (Phosphatase and tensin homolog)
- PTPMT1 (Protein tyrosine phosphatase, mitochondrial 1)
- puc (puckered)
- ssh (slingshot)

Identifier: FBgg0000265
Parent terms: subgroup of Protein tyrosine phosphatases (PTP)
